Gene set: ddb2
Organism: Homo sapiens
Source: Harmonizome dataset GeneRIF Biological Term Annotations
Set type: biological term
Association: gene-biological term associations from literature-supported statements describing functions of genes
Measurement: association by literature curation
damage-specific DNA binding protein 2, 48kDa. This gene encodes a protein that is necessary for the repair of ultraviolet light-damaged DNA. This protein is the smaller subunit of a heterodimeric protein complex that participates in nucleotide excision repair, and this complex mediates the ubiquitylation of histones H3 and H4, which facilitates the cellular response to DNA damage. This subunit appears to be required for DNA binding. Mutations in this gene cause xeroderma pigmentosum complementation group E, a recessive disease that is characterized by an increased sensitivity to UV light and a high predisposition for skin cancer development, in some cases accompanied by neurological abnormalities. Two transcript variants encoding different isoforms have been found for this gene. [provided by RefSeq, Jul 2014] (NCBI Entrez Gene Database, 1643)

Genes (27):
CUL4A, HDAC1, CDKN1A, TP53, XRCC6, AR, CFLAR, DDB2, XPC, SOD2, DCLRE1C, PARP1, BRCA1, PCNA, CDKN1B, USP24, MC1R, BCL2, CHD1L, UBE2I, DDB1, ERCC8, XPA, MAPK14, COPS8,
DTL, MDM2
